# liver lymphoma

Organism: Homo sapiens
Source: Harmonizome dataset DISEASES Text-mining Gene-Disease Association Evidence Scores
Set type: disease
Association: gene-disease associations from automated text-mining of biomedical literature
Measurement: association by text-mining

Genes (7):
CYREN, FUT4, SMUG1, AFP, ALPG, ALPP, ALPL
